Organism: Homo sapiens
Source: ChEA3 tissue library, liver
Content: genes co-expressed with the factor in samples of this tissue

Co-expressed genes (300):
MEX3C, CCNJ, BRPF3, DCAF7, RALGAPB, TLK2, FAM168B, ZNF607, EXOC7, SERTAD2, ZBED4, IGF2BP2, HIC2, ATXN7L3, KDM5B, IGF2BP1, FNBP1L, DPY19L3, NCOA6, LLGL1, ZNF229, SCAF8, DLG5, TMEM200A, PTBP3,
ACLY, DDX42, FOXJ3, STK35, GNB1, ZNF711, NT5C2, TNPO2, PLEKHA8, ARCN1, COPG2, ADAM10, ADAM17, LIG3, PLXNA1, SUCO, SOX4, CREB3L2, ZNF391, TRIM71, ZSCAN12, CMTM4, GPR107, HYCC1, ATXN1L,
PBX2, KHNYN, BRD2, PRDM10, RGP1, HDLBP, GSK3B, RABGAP1, IWS1, CABLES2, PRRC1, APAF1, G3BP2, IGF2R, SOCS7, SMARCC1, USP22, CRKL, LEMD3, LRRC1, CBX1, TTC3, XPR1, KDM3B, ZNF516,
SOS1, APLP2, ERMP1, TRIP12, SGTB, MAPK6, XPO5, ZNF737, CHD8, ACTR2, COPA, AP2B1, PCYT1A, ZFHX2, NT5DC2, ZNF318, ZSCAN25, HIPK1, ANKIB1, DDB1, MAP3K4, YWHAG, CCDC6, CDV3, TM9SF4,
BRSK1, UBXN7, AC084219.2, ARID3A, CCDC136, RASA1, GTF2IP4, NRAS, MAP4K4, CUL7, RCOR1, SESTD1, TRIM24, COPB2, CCDC93, RBM15B, SLC7A6, N4BP2, NFRKB, USP7, ZNF614, GFPT1, ZKSCAN5, ATP2B1, IGDCC4,
MAGEE1, LAMC1, HMGCR, SP3, CAB39, WAC, ZNF217, SF3B2, YTHDF1, SCRN1, ZNF827, HSP90AB1, PLXNC1, MEGF8, BTN2A1, RAB3GAP1, CBL, ADD1, PPP2R3A, SPTAN1, KPNA3, RC3H2, MAPK1, VEZF1, PLAGL2,
TRRAP, CTNNB1, MORF4L1, AP3D1, CNOT1, HNRNPUL2-BSCL2, LSM14A, SMCR8, UBTD2, VANGL1, DNMT3B, DAGLA, YEATS2, PRR14L, ZNF486, PUM1, STK24, ZSCAN29, PRDM4, ZNF510, CSRNP2, USP46, GRK3, MEX3A, EPG5,
YLPM1, POLR3A, ZNF841, DESI2, GALNT7, SEC24C, CHST10, PHC1P1, USP51, CD276, HNRNPA0, ZNF532, FXR1, PVR, ZBTB9, UBP1, STX3, DVL3, GOPC, YTHDC1, MARCKS, GOLGA3, ZNF304, ATXN7L3B, PRMT2IP,
PLEKHB2, GXYLT1, QRICH1, GJA1, NCKAP1, LHFPL2, MFGE8, ATP8B2, PPP1R8, CTPS2, CAND1, ARID1A, AHCTF1, SALL2, ZFP28, TMEM131, ESRP1, ZNF592, ROBO2, RBM11, EP300, RYK, STK39, SMARCA5, SYNGAP1,
GLG1, TYRO3, GPATCH8, KLHL9, GGA2, UCP1, IGSF3, TNKS2, OXSR1, MIB1, RNF38, FKBP10, HIF1AN, RPS6KC1, TCAF1, GTF3C1, MYSM1, DUSP9, SLC39A7, RBM12, POLR2B, EIF3A, SLC9A6, GBF1, BAZ2A,
SPINDOC, HDAC2, CARM1, LATS1, DCBLD1, SIPA1L1, IREB2, ELOVL4, TFCP2L1, PTK2, SETD2, RPS6KA3, LMTK3, ENC1, AP3B1, ANKRD13A, SPAG9, PSEN1, PAK2, PACS1, YKT6, ZFR, PLXNA3, RAI1, APBB1,
PPP4R1, ATP5MF-PTCD1, TRPC1, NR2C2, ZBTB2, AKAP10, CASK, INPP5F, ZKSCAN8, BMF, POLR3D, ZNF71, BCORL1, TCAF1P1, FEM1B, FAF2, ZNF93, TCF20, KHDRBS1, HK2, SLC39A10, CNNM4, NPC1, FAM219A, CEP350

Transcription factor: NFYA (nuclear transcription factor Y subunit alpha)
